# intellectual developmental disorder with hypertelorism and distinctive facies

Organism: Homo sapiens
Source: GenCC gene-disease validity submissions

Genes (1):
- CCNK (cyclin K): limited (autosomal dominant, Ambry Genetics); limited (unknown, Labcorp Genetics (formerly Invitae)) PMID:30122539 PMID:31981491; limited (autosomal dominant, G2P) PMID:30122539

Identifier: MONDO:0029143
